microRNA set: Myocardial Ischemia
Species: Mus musculus
Database: miEAA, MNDR mature

microRNAs (2):
- mmu-miR-150-5p
- mmu-miR-1a-3p
